# regulation of platelet activation (GO:0010543)

Organism: Homo sapiens
Source: miEAA, GO Annotations indirect mature

microRNAs (145):
hsa-miR-590-3p, hsa-miR-382-3p, hsa-miR-520d-3p, hsa-miR-3074-5p, hsa-miR-3159, hsa-miR-1224-3p, hsa-miR-532-5p, hsa-miR-548am-3p, hsa-miR-5589-5p, hsa-miR-642b-3p, hsa-miR-4722-3p, hsa-miR-302b-3p, hsa-miR-6747-3p, hsa-miR-25-3p, hsa-miR-548az-3p, hsa-miR-548aj-3p, hsa-miR-6504-3p, hsa-miR-633, hsa-miR-6861-5p, hsa-miR-4766-5p, hsa-miR-32-5p, hsa-miR-4682, hsa-miR-6742-3p, hsa-miR-512-3p, hsa-miR-551b-5p,
hsa-miR-142-3p, hsa-miR-541-5p, hsa-miR-3135b, hsa-miR-1343-3p, hsa-miR-6783-3p, hsa-miR-141-5p, hsa-miR-4757-5p, hsa-miR-5190, hsa-miR-20b-5p, hsa-miR-3613-3p, hsa-miR-548ah-3p, hsa-miR-520b-3p, hsa-miR-4279, hsa-miR-526b-3p, hsa-miR-1468-5p, hsa-miR-339-5p, hsa-miR-23b-5p, hsa-miR-548a-3p, hsa-miR-548f-3p, hsa-miR-548j-3p, hsa-miR-5089-5p, hsa-miR-520g-3p, hsa-miR-129-5p, hsa-miR-619-5p, hsa-miR-767-5p,
hsa-miR-378j, hsa-miR-4643, hsa-miR-5589-3p, hsa-miR-500a-5p, hsa-miR-1225-3p, hsa-miR-548x-3p, hsa-miR-5582-3p, hsa-miR-23a-5p, hsa-miR-6807-5p, hsa-miR-1976, hsa-miR-1260a, hsa-miR-615-3p, hsa-miR-6744-3p, hsa-miR-17-5p, hsa-miR-188-3p, hsa-miR-548ar-3p, hsa-miR-520e-3p, hsa-miR-365b-5p, hsa-miR-519d-3p, hsa-miR-4731-5p, hsa-miR-548e-3p, hsa-miR-6778-3p, hsa-miR-212-5p, hsa-miR-1287-5p, hsa-miR-26b-5p,
hsa-miR-302a-3p, hsa-miR-486-3p, hsa-miR-5579-3p, hsa-miR-302c-3p, hsa-miR-503-3p, hsa-miR-101-5p, hsa-miR-373-3p, hsa-miR-921, hsa-miR-3174, hsa-miR-939-3p, hsa-miR-7151-3p, hsa-miR-498-5p, hsa-miR-6878-3p, hsa-miR-548aq-3p, hsa-miR-203a-3p, hsa-miR-367-3p, hsa-miR-93-5p, hsa-miR-186-5p, hsa-miR-4775, hsa-miR-1234-3p, hsa-miR-6813-3p, hsa-miR-653-5p, hsa-miR-642a-3p, hsa-miR-6727-3p, hsa-miR-106a-5p,
hsa-miR-7107-5p, hsa-miR-2053, hsa-miR-3130-3p, hsa-miR-4511, hsa-miR-331-3p, hsa-miR-302e, hsa-miR-92b-3p, hsa-miR-363-3p, hsa-miR-3156-3p, hsa-miR-520h, hsa-miR-4668-3p, hsa-miR-548ae-3p, hsa-miR-7152-5p, hsa-miR-520c-3p, hsa-miR-548b-3p, hsa-miR-6852-5p, hsa-miR-6506-5p, hsa-miR-8052, hsa-miR-23a-3p, hsa-miR-1260b, hsa-miR-4303, hsa-miR-520a-3p, hsa-miR-150-5p, hsa-miR-20a-5p, hsa-miR-340-5p,
hsa-miR-4438, hsa-miR-3658, hsa-miR-5571-5p, hsa-miR-128-3p, hsa-miR-365a-5p, hsa-miR-3199, hsa-miR-186-3p, hsa-miR-99b-3p, hsa-miR-372-3p, hsa-miR-501-5p, hsa-miR-4740-3p, hsa-miR-106b-5p, hsa-miR-6885-3p, hsa-miR-6839-5p, hsa-miR-92a-3p, hsa-miR-3182, hsa-miR-21-5p, hsa-miR-193b-3p, hsa-miR-302d-3p, hsa-miR-122-5p
